Organism: Rattus norvegicus
Source: Gene Ontology annotations
Aspect: biological process
Evidence codes: IEA electronic annotation; ISO sequence orthology

Genes annotated directly (5):
- Rab27a (RAB27A, member RAS oncogene family): involved in, ISO
- Cops5 (COP9 signalosome subunit 5): involved in, IEA; ISO
- Tsg101 (tumor susceptibility 101): involved in, ISO
- Rab11a (RAB11a, member RAS oncogene family): involved in, IEA; ISO
- Steap3 (STEAP3 metalloreductase): acts upstream of or within, ISO

GO term: exosomal secretion
The process whereby a membrane-bounded vesicle is released into the extracellular region by fusion of the limiting endosomal membrane of a multivesicular body with the plasma membrane.
Identifier: GO:1990182
Synonyms: exosomal secretory pathway; extracellular vesicular exosome secretion; multi-vesicular body fusion with plasma membrane; secretion of exosome
Parent terms: is a exocytosis; is a establishment of vesicle localization; part of extracellular exosome biogenesis
